Organism: Homo sapiens
Source: Enrichr library Azimuth 2023
Set type: marker genes of a cell type
Resource: https://azimuth.hubmapconsortium.org/

Genes (9):
CDH19 COL20A1 GFRA1 INSC MPZ PLP1 PRIMA1 SOX10 ZNF536

Gene list: Fetal Development-L1-ENS Glia
